Organism: Homo sapiens
Source: Harmonizome dataset Roadmap Epigenomics Histone Modification Site Profiles
Set type: histone modification site profile
Association: gene-histone modification site profile associations by modification of histone near gene in cell or tissue
Measurement: histone DNA-binding by ChIP-seq

Genes (2096):
AAAS, AACS, AADAT, AARSD1, ABAT, ABCA15P, ABCA17P, ABCA3, ABCA9, ABCC11, ABCC2, ABCD2, ABHD17C, ABITRAM, ABT1, ACACA, ACAD10, ACAD11, ACAD8, ACAD9, ACADL, ACADVL, ACAT2, ACE, ACOT7,
ACOXL, ACTA2, ACTR6, ADAM22, ADAMTS3, ADAMTS6, ADAMTS7, ADAMTS9, ADI1, ADORA2B, ADPGK, AFG1L, AFG2A, AGBL2, AGBL4, AGK, AIMP1, AIRIM, AK5, AK7, AKAP7, AKR1C2, AKT1, ALAS1, ALDH3A2,
ALDH6A1, ALDOC, ALG11, ALG12, ALG14, ALG6, ALG9, ALKBH6, ALOX5, ALX1, AMDHD1, ANAPC15, ANAPC4, ANGPT4, ANKDD1A, ANKRA2, ANKRD18DP, ANKRD24, ANKRD26, ANKRD31, ANKRD34B, ANKRD49, ANKRD52, ANKRD53, ANKRD6,
ANLN, ANO10, AOPEP, AP1S1, AP3B2, APBA1, APBA3, APEX2, APH1B, APOBEC3C, APOE, APOO, AQP11, AQP3, AQP5, ARC, ARFGEF3, ARFIP2, ARFRP1, ARHGAP22, ARHGAP33, ARHGEF28, ARHGEF6, ARID3B, ARID5A,
ARL4D, ARL6IP1, ARL6IP4, ARMC3, ARMCX6, ARSJ, ART1, ASB3, ASCL1, ASNS, ASXL3, ATAD2, ATG4A, ATOH1, ATP13A2, ATP5F1A, ATP5MGL, ATP6V0CP3, ATP6V1C2, ATXN2L, ATXN7L1, AURKB, AVPR1B, B3GALNT1, B4GALT6,
BABAM2, BAD, BAHCC1, BAHD1, BAIAP3, BATF3, BAX, BBS12, BBS7, BCAS3, BCL11A, BCL2L10, BCL2L12, BCL7B, BCO1, BEAN1, BEND6, BET1L, BIRC5, BLM, BLTP2, BLZF1, BMAL2, BMI1, BMP2,
BMP3, BMPR1B, BORA, BORCS5, BRAP, BRAT1, BRCA2, BRCC3, BRD3OS, BRD8, BRF2, BRINP2, BRINP3, BRIX1, BRWD1-AS1, BST2, BTN2A1, BTN3A2, BUD13, C10orf95, C14orf180, C15orf40, C17orf58, C18orf54, C19orf48P,
C1orf162, C1orf220, C1orf53, C21orf58, C2CD3, C2CD4B, C2orf15, C3orf80, C4orf36, C5orf22, C5orf34, C6orf52, C7orf57, CA13, CA5B, CABLES2, CACNA1D, CACNB2, CADM4, CALB2, CAMK2N2, CANX, CAPNS2, CARD16, CARD19,
CARMIL1, CARMIL3, CASC15, CASTOR1, CATSPERE, CATSPERZ, CBS, CBX5, CC2D2A, CCBE1, CCDC121, CCDC122, CCDC124, CCDC13, CCDC134, CCDC138, CCDC149, CCDC15, CCDC150, CCDC170, CCDC171, CCDC175, CCDC180, CCDC28A, CCDC3,
CCDC39, CCDC82, CCKBR, CCL14, CCN2, CCNA1, CCNA2, CCNB1, CCNB2, CCNDBP1, CCNE2, CCNJL, CD72, CD79B, CD8A, CDA, CDC14B, CDC25A, CDC42SE2, CDC7, CDCA7, CDCP1, CDCP2, CDH2, CDK2,
CDK20, CDKL2, CDKN2B-AS1, CDS1, CELF6, CELSR3, CENATAC, CENPA, CENPC, CENPE, CENPH, CENPL, CENPM, CENPP, CENPS, CENPS-CORT, CEP131, CEP135, CEP152, CEP162, CEP295, CEP41, CEP43, CEP70, CEP89,
CERS1, CERS2, CES3, CETN4P, CFAP206, CFAP263, CFAP299, CFAP43, CFAP61, CFAP69, CFAP70, CFAP91, CFDP1, CGNL1, CHCHD6, CHCHD7, CHD5, CHEK1, CHI3L1, CHLSN, CHRD, CHRNA7, CHST13, CHST4, CHST6,
CIAPIN1, CIMAP1D, CIMAP3, CIMIP6, CIP2A, CISD3, CIT, CITED1, CKS2, CLDN4, CLGN, CLPTM1L, CLUHP3, CLYBL, CMC4, CMPK2, CMTM2, CNPPD1, CNPY1, CNPY2, CNTF, CNTN1, CNTN5, COG1, COL11A1,
COL19A1, COL24A1, COL25A1, COLQ, COMMD4, COPG1, COQ9, COX7A2, CPAP, CPEB1, CPVL, CREG2, CRELD2, CRIP3, CRPPA, CRYGN, CRYL1, CSNK1G1, CSTPP1, CTC1, CTR9, CTSZ, CXCR4, CXorf58, CYB5D1,
CYBA, CYP24A1, CYP2J2, CYP2R1, CYP4F12, CYP4F24P, D2HGDH, DACH2, DACT1, DACT3, DARS2, DBF4, DBF4B, DCHS2, DCLRE1A, DCLRE1C, DCTN5, DCTPP1, DDIT3, DDX20, DDX23, DDX27, DDX50, DDX51, DDX55,
DDX56, DDX60, DEGS2, DEK, DENND4A, DENND6B, DENR, DEPDC1, DERL2, DGAT2, DGCR6L, DGKD, DGKE, DGKG, DGKI, DHDH, DHFR, DHRS11, DHX38, DHX57, DIP2A, DIRAS1, DKFZP434A062, DKFZP586I1420, DKK1,
DLG4, DLGAP1, DLGAP5, DLX1, DLX3, DMC1, DMRTA2, DMXL2, DNA2, DNAAF11, DNAAF2, DNAH1, DNAH7, DNAH9, DNAI3, DNAJC18, DNAJC5B, DNAL4, DNASE1L3, DNHD1, DNLZ, DNM3, DNMBP-AS1, DNPH1, DOC2GP,
DOCK9, DONSON, DPCD, DPH5, DPH7, DPM1, DPYSL2, DRC2, DROSHA, DSCC1, DTNB, DTWD1, DUS1L, DUS2, DXO, DYDC2, DYNLRB2, DYNLT2, DYNLT4, DYNLT5, DZIP3, E2F5, EAF2, EBP, EBPL,
ECI1, ECM2, ECRG4, EDNRA, EEF1AKMT3, EFCAB12, EFCAB6, EFCAB7, EFCC1, EGFEM1P, EGFLAM, EIF1AY, EIF2A, EIF2B1, EIF5B, ELL3, ELMOD2, ELOC, ELOVL3, ELOVL4, ELOVL7, ELP1, ELP4, EME2, EMID1,
EMILIN3, EML5, ENHO, ENPP1, ENTPD3, ENTR1, EPHA5, EPHA6, EPHB2, EPHB6, EPHX2, EPN3, EPSTI1, ERAL1, ERBB3, ERC2, ERCC1, EREG, ERGIC3, ERH, ERI2, ERICH5, ERICH6, ERLEC1, ERLIN1,
ERMARD, ERO1B, ERVMER34-1, ESF1, ESPL1, ESPN, ESR2, ESRP1, ESRRG, ESYT3, ETNPPL, EVX2, EXD3, EXO1, EXOC7, EXOSC10, EXOSC8, EXPH5, EXT2, EXTL1, F10, FA2H, FAF1, FAHD1, FAM110A,
FAM110C, FAM110D, FAM111B, FAM151B, FAM168B, FAM171A1, FAM171B, FAM180A, FAM201A, FAM222B, FAM227B, FAM229B, FAM234B, FAM3A, FAM47E-STBD1, FAM78B, FAM81A, FAM86FP, FANCI, FARS2, FBF1, FBXL19, FBXO17, FBXO2, FBXO21,
FBXO22, FBXW5, FBXW9, FDX2, FDXACB1, FDXR, FEN1, FERD3L, FEZF2, FGF12, FGF14-IT1, FGF20, FGF5, FGF6, FGF7, FGF8, FGFBP2, FGL2, FIGLA, FIGNL1, FKBP10, FKBP11, FKBP8, FLJ33534, FLJ36777,
FMN1, FNDC4, FNDC9, FOXC1, FOXD1, FOXD2, FOXL2, FOXL2NB, FOXM1, FOXP2, FOXRED1, FREM3, FRMD5, FRMD8, FSD2, FSTL3, FTCDNL1, FTO, FTSJ1, FUBP1, FXYD5, FYB2, G6PC3, GAA, GAB2,
GABRA2, GABRR2, GALC, GALNT12, GALNT14, GALNT3, GALNT4, GALNT6, GALNTL6, GALR1, GALR2, GAS5, GATA6, GCA, GCC2, GDAP2, GDE1, GDF1, GDF5, GEMIN8, GET1, GGACT, GGH, GGT1, GGT5,
GH1, GINS2, GINS3, GIPC1, GIT2, GJB2, GLB1L2, GLDC, GLIPR1L1, GLIPR1L2, GLMN, GLO1, GLS2, GLT8D1, GLYATL1, GMEB2, GMIP, GNA14, GNAL, GNG11, GNG3, GNG7, GNMT, GOLGA2, GOLT1A,
GOPC, GPATCH4, GPC2, GPN1, GPR135, GPR137, GPR153, GPR158, GPR161, GPR176, GPR39, GPR63, GPR68, GPR83, GPSM1, GREB1, GREM1, GRID2, GRIN3A, GRPEL1, GRWD1, GTF2H3, GTPBP4, GUCY1A2, GUCY2EP,
GUSBP5, H2AC11, H2AC14, H2AC15, H2AC16, H2AC17, H2BC10, H2BC11, H2BC14, H2BC15, H2BC17, H2BC21, H2BC9, H3C6, H4C3, HACD2, HAGH, HAND1, HAP1, HAUS2, HAUS3, HAUS5, HAUS7, HBM, HBQ1,
HCG25, HCN1, HDAC1, HDAC6, HDAC9, HEATR6, HECW1, HECW2, HELLS, HEMK2, HEY2, HIBADH, HIVEP3, HJURP, HLA-H, HLA-L, HMGA2, HNRNPA1, HNRNPA1P10, HOMER3, HOXA3, HPGD, HPS4, HPSE, HRH2,
HROB, HS3ST1, HS3ST3B1, HS6ST3, HSBP1L1, HSCB, HSD17B14, HSPA13, HSPBAP1, HSPD1, ICA1, ID4, IDNK, IDUA, IFI30, IFIH1, IFITM3, IFT22, IFT52, IFT56, IFT57, IFT70A, IFT70B, IGFBP3, IGFN1,
IGSF9, IKZF4, IL10RA, IL12A, IL15RA, IL17D, IL20RA, IL21R, IL36R, ILDR2, IMMP1L, IMPACT, ING4, INIP, INKA2, INPP4B, INPP5B, INPP5E, INPP5F, INTS1, INTS4, IQCB1, IRAK1BP1, IRS4, IRX6,
ISG20, ISG20L2, ISM1, ISM2, ITGA2, ITGA8, ITGB3, ITGB3BP, ITGB7, ITGB8, ITPR1, JAG2, JAM2, JCAD, JPT2, JRKL, KANK1, KATNB1, KCNA1, KCNAB2, KCNB2, KCND3, KCNG3, KCNH1, KCNJ10,
KCNJ3, KCNJ5-AS1, KCNK12, KCNK13, KCNMB3, KCNMB4, KCNN2, KCNQ3, KCNT2, KCNV1, KCTD18, KCTD19, KCTD2, KCTD8, KDM6B, KDR, KDSR, KHDC1, KIAA0319, KIAA0586, KIAA1143, KIAA1217, KIAA1549, KIAA1671, KIF11,
KIF13B, KIF15, KIF20A, KIF20B, KIF22, KIF23, KIF26B, KIF27, KIF4A, KLF8, KLHL2, KLHL28, KLHL35, KLHL8, KLKB1, KLRG1, KMT5C, KNL1, KNSTRN, KPNA2, KPNA5, KPTN, KRABD4, KRT23, KRT7,
KRTAP10-6, LACC1, LBP, LCLAT1, LCN2, LEKR1, LEO1, LGI2, LGMN, LHX1, LIG1, LIMD2, LIN52, LIN9, LINC00092, LINC00111, LINC00324, LINC00339, LINC00473, LINC00475, LINC00482, LINC00486, LINC00612, LINC00619, LINC01558,
LINGO1, LIPT1, LLGL2, LOC100128398, LOC100129518, LOC100130950, LOC100270746, LOC100287015, LOC100379224, LOC100499489, LOC100507346, LOC100507462, LOC100507651, LOC150776, LOC157273, LOC284798, LOC286189, LOC339529, LOC339807, LOC344967, LOC389247, LOC389705, LOC440461, LOC554206, LOC554223,
LOC643923, LOC644656, LOC646999, LOC648987, LOC653486, LOC728392, LOC730101, LOC81691, LOH12CR2, LPGAT1, LPIN3, LPL, LRFN2, LRFN3, LRFN5, LRGUK, LRP3, LRP5, LRRC1, LRRC23, LRRC25, LRRC34, LRRC36, LRRC41, LRRC57,
LRRCC1, LRRFIP2, LRRK1, LRRK2, LRSAM1, LSM10, LTBP1, LTBP2, LVRN, LYAR, LYPLA2, LYRM2, LYSET, LZTR1, MAGT1, MAIP1, MAK16, MAN2B2, MANEA, MANEAL, MAP3K13, MAP3K6, MAP6D1, MAP7, MAPK9,
MAPKAPK5, MAPKAPK5-AS1, MARVELD1, MATCAP2, MATN3, MATN4, MAVS, MBOAT7, MCC, MCF2L, MCF2L2, MCIDAS, MCM10, MCM2, MCM3, MCM4, MCM8, MCOLN3, MCPH1, MCRS1, MCTP1, MDGA2, MDK, ME1, MED1,
MED16, MED23, MED7, MED8, MEGF11, MEGF6, MELK, MELTF-AS1, MEOX2, METAP1, METAP1D, METTL1, METTL14, MFAP1, MFSD2A, MFSD2B, MFSD6, MFSD8, MGARP, MGC2889, MGST2, MICALL2, MICU2, MIEN1, MINAR1,
MIPEP, MIR100HG, MIR1204, MIR1225, MIR1248, MIR125B1, MIR1284, MIR152, MIR155HG, MIR17, MIR181A2HG, MIR18A, MIR192, MIR194-2, MIR195, MIR19A, MIR2277, MIR3136, MIR31HG, MIR320A, MIR33A, MIR34A, MIR3609, MIR3615, MIR3621,
MIR3649, MIR3651, MIR3665, MIR3668, MIR3677, MIR3909, MIR4279, MIR4289, MIR4312, MIR4429, MIR4519, MIR4646, MIR4708, MIR4720, MIR4730, MIR4741, MIR4759, MIR4792, MIR497, MIR548Q, MIR548Z, MIR589, MIR611, MIS18A, MITD1,
MKI67, MLNR, MLX, MLXIPL, MMAA, MMAB, MMP24, MMP25, MMS22L, MNS1, MOCS3, MOGAT1, MORN2, MOS, MOSPD2, MOXD1, MPPE1, MPV17L2, MPZL2, MRE11, MRGPRE, MRNIP, MRPL12, MRPL3, MRPL30,
MRPL32, MRPL38, MRPL46, MRPL9, MRPS11, MRPS12, MRPS26, MRPS34, MSH2, MSMO1, MSRA, MST1R, MT1DP, MT1F, MT1H, MT1X, MTA3, MTCP1, MTHFS, MTIF2, MTNAP1, MTRF1, MTX3, MUSTN1, MVB12A,
MVK, MX1, MXD1, MXD4, MYCBPAP, MYCL, MYCNOS, MYDGF, MYH10, MYH11, MYL11, MYLK-AS1, MYO1D, MYO5B, MYOCD, MZT1, MZT2A, MZT2B, N4BP2, NAA38, NALF1, NANOS1, NAPRT, NARS2, NAT10,
NAT8B, NCAM2, NCAPD2, NCAPG2, NCAPH, NCBP1, NCEH1, NCOR1, NCSTN, NDC1, NDNF, NDUFA11, NDUFA7, NDUFAF5, NDUFAF8, NDUFV1, NEBL, NECAP1, NEDD4L, NEFH, NEFL, NEFM, NEGR1, NEK10, NEK2,
NEK5, NEK9, NENF, NEURL4, NEUROG3, NFIB, NFKBIE, NFKBIZ, NFXL1, NHERF1, NHLRC2, NHLRC3, NICN1, NID1, NIF3L1, NIFK, NIPA1, NIPAL3, NKAIN1, NKAIN2, NKIRAS1, NKX2-3, NKX2-8, NKX3-1, NLRP1,
NLRP14, NME1, NME1-NME2, NME7, NME9, NMI, NMRK2, NMT2, NOC4L, NOL4, NOL6, NOL8, NOL9, NOM1, NOP53, NOP9, NOXA1, NPBWR1, NPHP4, NPM2, NPNT, NPTX1, NPY1R, NQO1, NR1D1,
NR3C1, NRBP2, NRCAM, NRF1, NRIP3, NRSN2, NSL1, NSMCE1, NSUN5, NT5C, NT5C3B, NT5DC3, NT5M, NTAN1, NTRK3, NUB1, NUBP2, NUCLEOLIN, NUDCD2, NUDT15, NUDT17, NUDT19, NUDT6, NUDT7, NUMA1,
NUP54, NUSAP1, NXPH2, OASL, ODAD4, ODF2, OFD1, OGFOD3, OIP5, OLFML2A, OLMALINC, ORC2, OSBP2, OSBPL3, OSGEPL1, OTULINL, OXGR1, P2RX4, P3H4, P4HA3, PA2G4, PA2G4P4, PAFAH1B3, PAK1IP1, PALB2,
PALM2AKAP2, PAPSS1, PAPSS2, PARP6, PARPBP, PASK, PAX1, PBK, PBXIP1, PC, PCDH7, PCDH8, PCDHAC1, PCED1A, PCGF2, PCGF6, PCK2, PCLAF, PCNT, PCOTH, PCSK1, PCSK7, PCSK9, PDCD2, PDE1C,
PDE4B, PDE5A, PDGFA, PDK1, PDSS2, PDXDC2P-NPIPB14P, PDZD11, PDZD7, PERP, PET100, PEX10, PEX11A, PEX7, PFKFB3, PFKL, PFN4, PGAM1, PGAM5, PGAP1, PGAP4, PGBD1, PGCKA1, PGM2, PGM2L1, PHC1,
PHETA1, PHTF1, PHTF2, PHYH, PHYHIPL, PICK1, PIGB, PIGG, PIGU, PIGY, PIGZ, PIK3AP1, PIK3R3, PILRA, PIM2, PIMREG, PIP5K1B, PIPOX, PIR-FIGF, PITPNC1, PITPNM3, PKNOX1, PLA2G4C, PLA2R1, PLAAT4,
PLAAT5, PLAG1, PLBD1, PLCB2, PLCL1, PLCXD1, PLCXD3, PLD5, PLEKHA7, PLEKHG5, PLEKHH2, PLGRKT, PLPPR1, PLRG1, PLS1, PMM1, PMM2, PNMA2, PNRC2, POC1A, POLD4, POLR1A, POLR1G, POLR2B, POLR3D,
POMT1, POP4, POP5, POPDC1-AS1, PORCN, POU4F2, PPA1, PPARG, PPFIA2, PPIH, PPIL3, PPP1R36, PPP1R3G, PPP1R42, PPP1R7, PPP2R3B, PPP2R5C, PRC1, PRKAB2, PRKACB, PRKCD, PRKDC, PRMT5, PROK2, PROSER1,
PRPF40A, PRPF6, PRPH, PRRG4, PRRT4, PRSS12, PRSS27, PRSS35, PRXL2C, PSAT1, PSMA2, PSMA3, PSMA4, PSMB10, PSMB8, PSMC3IP, PSMC4, PSMD10, PSMG1, PSPN, PSRC1, PSTK, PTCD3, PTCHD4, PTDSS2,
PTGDR, PTGER1, PTGR2, PTK2, PTK7, PTPDC1, PTPN5, PTRH1, PUM3, PUS3, PWP1, PXDNL, PXMP4, PYGM, QPCT, QPCTL, QRSL1, QTRT2, RAB19, RAB27A, RAB27B, RAB3C, RAB3IL1, RAB40B, RAB40C,
RAB4B, RAB4B-EGLN2, RAB6B, RABEP2, RABGAP1L, RABIF, RACGAP1, RAD1, RAD18, RAD51D, RAD54B, RAD54L2, RAET1K, RAET1L, RAI14, RALYL, RAMAC, RAP1GDS1, RARG, RASD2, RASGRF1, RASGRF2, RAVER1, RAX, RBBP8,
RBFA, RBIS, RBKS, RBM11, RBM19, RBM20, RBM47, RBP4, RCAN1, RCAN3, RCAN3AS, RCE1, RCHY1, RCN1, RCN2, RDH10, RELB, REM1, RETREG1, RFC3, RFC5, RFX5, RFX6, RGS17, RGS2,
RGS22, RGS9, RHBDD2, RHBDL1, RHBDL2, RHBDL3, RHEBL1, RHNO1, RHOV, RHPN1, RHPN1-AS1, RIBC2, RIMKLA, RIMS2, RIPPLY2, RNF113A, RNF186, RNF25, RNF44, RNGTT, RNLS, ROGDI, RPAP2, RPF2, RPGRIP1L,
RPL12, RPL15, RPL18, RPL36A, RPL36A-HNRNPH2, RPL4, RPP25, RPPH1, RPS28, RRP12, RRP7A, RRP9, RSPH1, RSPH4A, RTKN2, RTN1, RTN4RL2, RTTN, RUNDC1, RUNDC3A, RUNDC3B, RUNX1, RUSC1-AS1, RUSC2, RUVBL1,
RWDD4, RXFP3, RXYLT1, S100A8, SAAL1, SAMD12-AS1, SAMD5, SAMD9, SANBR, SAP130, SAP30, SAPCD2, SARM1, SARS2, SAXO6, SCAI, SCAP, SCD5, SCGB1C1, SCGB2B3P, SCN3B, SCN5A, SCNN1G, SCPEP1, SCRT2,
SCUBE2, SDE2, SDF2L1, SDHAF4, SDK2, SEC11C, SEC14L5, SEC23B, SEC61A2, SELENOI, SEMA3A, SEMA4F, SERF2, SERGEF, SERINC5, SERP1, SERP2, SERPING1, SFR1, SFXN3, SGK1, SGO1, SGO2, SH2D7, SH3BGRL3,
SH3GL3, SH3TC2, SHANK3, SHC2, SHC3, SHC4, SHCBP1, SHF, SHISA3, SHISAL2B, SIL1, SIRPB2, SIRT5, SKA1, SKIDA1, SLBP, SLC10A7, SLC12A6, SLC12A8, SLC13A3, SLC16A13, SLC16A4, SLC16A6, SLC17A5, SLC25A10,
SLC25A17, SLC25A18, SLC25A23, SLC25A35, SLC25A39, SLC25A40, SLC25A5-AS1, SLC26A2, SLC26A4, SLC26A5, SLC2A13, SLC2A4RG, SLC2A6, SLC2A8, SLC30A3, SLC35A3, SLC35D3, SLC35D4, SLC35F1, SLC35F2, SLC35G2, SLC35G6, SLC36A4, SLC38A9, SLC39A8,
SLC39A9, SLC43A2, SLC44A3, SLC45A1, SLC45A4, SLC46A1, SLC46A2, SLC49A3, SLC4A11, SLC4A1AP, SLC4A4, SLC66A3, SLC6A2, SLC6A20, SLC6A6, SLC75A1, SLC7A1, SLC7A11, SLC7A7, SLC9A2, SLC9A3-OT1, SLC9A6, SLC9B1, SLCO2A1, SLCO4C1,
SLEAR, SLFN13, SLITRK5, SLPI, SLX4, SMARCB1, SMARCC2, SMC1B, SMC2, SMCHD1, SMCO1, SMIM10L2B, SMOC1, SMPD2, SMPDL3B, SMUG1, SMYD2, SNAI2, SNHG32, SNORA13, SNORA21, SNORA28, SNORA33, SNORA61, SNORA62,
SNORA70, SNORA71E, SNORA74B, SNORA81, SNORA84, SNORD100, SNORD28, SNORD29, SNORD32A, SNORD45B, SNORD46, SNORD60, SNORD68, SNORD74, SNORD83B, SNRNP40, SNRPD2, SNUPN, SNX15, SNX32, SNX8, SOCS1, SORCS3, SORD, SOS1,
SOX5, SPAG5, SPAG5-AS1, SPATA13, SPATA7, SPC25, SPCS1, SPDL1, SPDYA, SPHK2, SPIB, SPICE1, SPINK4, SPMIP4, SPRED3, SPRING1, SPRYD7, SPSB3, SPTSSB, SRCAP, SRPRA, SRRD, SRSF12, SSBP1, ST20-AS1,
ST20-MTHFS, ST8SIA2, ST8SIA5, ST8SIA6, STARD13, STARD5, STAT4, STAU2, STIP1, STK11IP, STK3, STK32C, STRADA, STT3A, STX11, STX8, STXBP5L, STYK1, SUGT1, SULF1, SULT1A2, SUMF2, SUOX, SUPT3H, SUPT4H1,
SUPT7L, SUSD1, SUSD4, SUV39H1, SUZ12P1, SWI5, SYCE3, SYDE1, SYNC, SYT15, SYT6, SYT9, SYTL2, SZT2, TAC4, TACR3, TADA2A, TAF13, TAF1A, TARBP2, TARS2, TARS3, TATDN3, TBC1D7, TBK1,
TBX20, TBXA2R, TCAF1, TCF7, TCP1, TCTN2, TDRKH, TEAD2, TEFM, TEP1, TEPSIN, TESK1, TEX9, TGFB3, TGIF2-RAB5IF, TGS1, THAP6, THAP7, THAP7-AS1, THG1L, THYN1, TIAM1, TICRR, TIGD7, TIMELESS,
TIMM17B, TIMM9, TLCD3A, TLE2, TLR3, TM9SF1, TMA16, TMC7, TMCO4, TMED1, TMED8, TMEFF2, TMEM126B, TMEM132E, TMEM143, TMEM163, TMEM171, TMEM178A, TMEM186, TMEM192, TMEM215, TMEM229A, TMEM229B, TMEM237, TMEM255B,
TMEM256, TMEM256-PLSCR3, TMEM258, TMEM26, TMEM267, TMEM44, TMEM45A, TMEM54, TMEM60, TMEM68, TMEM74, TMEM97, TMTC2, TMTC4, TNFRSF11B, TNFSF13, TNNT3, TOGARAM1, TOMM20L, TOMM22, TOMM40, TOP1MT, TOP6BL, TOPBP1, TOR2A,
TP53, TPMT, TPR, TPST1, TPX2, TRAF3, TRAIP, TRAPPC1, TRAPPC11, TRAPPC12, TRAPPC13, TRAPPC2, TRAPPC5, TRERF1, TRIAP1, TRIM21, TRIM23, TRIM36, TRIM37, TRIM59, TRIM71, TRIR, TRMO, TRMT13, TRMT6,
TROAP, TRPC3, TRPC4, TRPV3, TSACC, TSEN34, TSPAN5, TSPAN8, TSTD2, TTC16, TTC22, TTC23, TTC23L, TTC29, TTC36, TTC8, TTF2, TTI2, TTK, TTLL1, TTLL7, TTLL9, TUBA1B, TUFM, TWIST1,
TWIST2, TYK2, TYMSOS, TYRO3, TYW5, UBALD1, UBAP2L, UBE2C, UBE2T, UBLCP1, UBXN8, UCP1, ULK4, UNC5A, UNC5C, UPP1, UQCC1, UQCRB, UQCRH, USB1, USE1, USP27X, USP49, USP51, UTP15,
VAMP4, VANGL1, VAV2, VAV3, VAX1, VCF1, VCPIP1, VDAC2, VPS16, VPS18, VPS33A, VPS37C, VPS45, VRK2, VSNL1, VSTM2A, VWA1, VWDE, WDR17, WDR3, WDR31, WDR35, WDR59, WDR93, WFDC2,
WFIKKN2, WNT10A, WNT10B, WNT7A, WSCD2, XAB2, XRCC2, XRN2, XTBD1, XYLT1, YIF1A, YJU2, YWHAZ, ZBED3, ZBTB35, ZBTB37, ZBTB49, ZBTB8B, ZDHHC12, ZDHHC22, ZFAND2A, ZFAND2B, ZFAND4, ZFAT-AS1, ZFP2,
ZFP28, ZFP30, ZFP37, ZFP64, ZFP69, ZFP69B, ZFP82, ZFP90, ZFYVE26, ZHX1-C8orf76, ZIC2, ZIC3, ZMYM4, ZNF112, ZNF132, ZNF14, ZNF140, ZNF141, ZNF143, ZNF148, ZNF165, ZNF169, ZNF18, ZNF181, ZNF20,
ZNF204P, ZNF211, ZNF214, ZNF215, ZNF217, ZNF223, ZNF225, ZNF230, ZNF234, ZNF235, ZNF26, ZNF260, ZNF274, ZNF284, ZNF30, ZNF32, ZNF321P, ZNF331, ZNF334, ZNF337, ZNF33A, ZNF33B, ZNF343, ZNF382, ZNF385B,
ZNF396, ZNF398, ZNF420, ZNF425, ZNF432, ZNF436, ZNF438, ZNF440, ZNF454, ZNF470, ZNF471, ZNF473CR, ZNF491, ZNF500, ZNF501, ZNF510, ZNF525, ZNF528, ZNF529, ZNF543, ZNF544, ZNF559-ZNF177, ZNF561, ZNF566, ZNF569,
ZNF573, ZNF576, ZNF579, ZNF580, ZNF582, ZNF594, ZNF607, ZNF613, ZNF614, ZNF620, ZNF624, ZNF629, ZNF639, ZNF653, ZNF660, ZNF669, ZNF670, ZNF670-ZNF695, ZNF671, ZNF674, ZNF69, ZNF696, ZNF70, ZNF701, ZNF702P,
ZNF708, ZNF749, ZNF75A, ZNF763, ZNF765, ZNF767P, ZNF775, ZNF804A, ZNF804B, ZNF83, ZNF835, ZNF845, ZNF846, ZNF878, ZNF93, ZNHIT2, ZP3, ZSCAN25, ZSCAN29, ZSCAN31, ZWINT

Set: H3K4me1_Skeletal Muscle
